Organism: Mus musculus
Source: Gene Ontology annotations
Aspect: molecular function
Evidence codes: IBA biological aspect of ancestor; IEA electronic annotation; ISO sequence orthology; ISS sequence or structural similarity

Genes annotated directly (1):
- Asl: enables, IEA; ISS; IBA; ISO

GO term: argininosuccinate lyase activity
Catalysis of the reaction: N-(L-arginino)succinate = fumarate + L-arginine.
Identifier: GO:0004056
Parent terms: is a amidine-lyase activity
